BROX
Homo sapiens, miEAA, NPInter mature

microRNAs (12):
- hsa-miR-106a-3p
- hsa-miR-106b-3p
- hsa-miR-188-3p
- hsa-miR-204-3p
- hsa-miR-205-3p
- hsa-miR-20b-3p
- hsa-miR-211-3p
- hsa-miR-371a-3p
- hsa-miR-519d-3p
- hsa-miR-526b-3p
- hsa-miR-6866-3p
- hsa-miR-93-3p
